Relations of Homo sapiens PTGER2 in MSigDB transcription factor motif sets, through Pathway Commons

PTGER2 has its expression controlled by AR; FOXA1; MAF; MAZ.